Organism: Homo sapiens
Source: miEAA, NPInter precursor

microRNAs (2):
hsa-mir-32 hsa-mir-448

microRNA set: NONHSAG034177
